Organism: Gallus gallus
Source: Gene Ontology annotations
Aspect: biological process
Evidence codes: IGI genetic interaction; IMP mutant phenotype; ISS sequence or structural similarity

Genes annotated directly (4):
- FYN (FYN proto-oncogene, Src family tyrosine kinase): involved in, ISS
- AFAP1 (actin filament associated protein 1): involved in, IGI with SRC PMID:15485829
- EPHB2 (EPH receptor B2): involved in, ISS
- SYK (spleen associated tyrosine kinase): involved in, IMP PMID:11434777; IMP PMID:9697839

Further genes annotated to more specific terms (1):
JAK2

GO term: peptidyl-tyrosine phosphorylation
The phosphorylation of peptidyl-tyrosine to form peptidyl-O4'-phospho-L-tyrosine.
Identifier: GO:0018108
Parent terms: is a protein phosphorylation
Child terms with annotated genes: activation of Janus kinase activity (1)
